secondary metabolite biosynthetic process
Homo sapiens, Harmonizome dataset GO Biological Process Annotations 2025

The chemical reactions and pathways resulting in the formation of secondary metabolites, the compounds that are not necessarily required for growth and maintenance of cells, and are often unique to a taxon. (Gene Ontology, GO_0044550)

Link: http://amigo.geneontology.org/amigo/term/GO:0044550
Set type: biological process
Association: gene-biological process associations from curated gene annotations
Measurement: association by literature curation

Genes (8):
- CITED1 (Cbp/p300 interacting transactivator with ED-rich tail 1)
- OCA2 (OCA2 melanosomal transmembrane protein)
- TYRP1 (tyrosinase related protein 1)
- PARD3 (par-3 family cell polarity regulator)
- BDH2 (3-hydroxybutyrate dehydrogenase 2)
- TRPC1 (transient receptor potential cation channel subfamily C member 1)
- CYP1A2 (cytochrome P450 family 1 subfamily A member 2)
- TYR (tyrosinase)
